Cell type: Basophil, Intestine
Species: Homo sapiens
Database: CellMarker 2.0
Cell Ontology: CL:0000767
Papers: Deep Analysis of the Peripheral Immune System in IBD Reveals New Insight in Disease Subtyping and Response to Monotherapy or Combination Therapy. Cellular and molecular gastroenterology and hepatology 2021 (PMID 33813036)
Tissue: Intestine
Condition: normal

Marker genes (1):
- IL3RA (interleukin 3 receptor subunit alpha): reported as CD123; experiment (PMID 33813036)
